# GOMF_SODIUM_DICARBOXYLATE_SYMPORTER_ACTIVITY

Organism: Mus musculus
Source: MSigDB 2026.2.Mm, GO molecular function

sodium:dicarboxylate symporter activity

Members (8):
- Slc13a3 (solute carrier family 13 (sodium-dependent dicarboxylate transporter), member 3)
- Slc1a7 (solute carrier family 1 (glutamate transporter), member 7)
- Slc13a5 (solute carrier family 13 (sodium-dependent citrate transporter), member 5)
- Slc13a2 (solute carrier family 13 (sodium-dependent dicarboxylate transporter), member 2)
- Slc1a3 (solute carrier family 1 (glial high affinity glutamate transporter), member 3)
- Slc1a6 (solute carrier family 1 (high affinity aspartate/glutamate transporter), member 6)
- Slc1a2 (solute carrier family 1 (glial high affinity glutamate transporter), member 2)
- Slc1a1 (solute carrier family 1 (neuronal/epithelial high affinity glutamate transporter, system Xag), member 1)

Exact source: GO:0017153
